proviral
Homo sapiens, Harmonizome dataset GeneRIF Biological Term Annotations

Set type: biological term
Association: gene-biological term associations from literature-supported statements describing functions of genes
Measurement: association by literature curation

Genes (25):
ADAR, APOBEC3C, APOBEC3G, APOBEC3H, CAV1, CD81, HLA-G, HSPA4, IFNG, IFNL3, IL17A, ISG15, NFKB1, OGG1, PLEKHG2, PSIP1, PSME3, RAB1A, SGTA, SPHK1, SPI1, STAT3, TP53, TRAF2, VBP1
